EBF1 (EBF transcription factor 1)
Homo sapiens, ChEA3 tissue library, cervix

Content: genes co-expressed with the factor in samples of this tissue

Co-expressed genes (300):
FOXP1, RAD54L2, RNF150, GXYLT2, PRRT2, UBE2Q2P4Y, UBE2Q2P5Y, CDY7P, RP11-131M6.3, RP11-733D4.2, SPINT5P, CTD-2544L4.1, OR5D18, RP11-352B15.5, SLC36A3, B3GALT5, RP11-1324A7.2, RP11-408A13.2, RP4-581F12.1, CTD-2014N11.1, SCRG1, CABYR, CELF4, NANOG, GPR83,
RP11-744H18.1, ZNF688, PRR15L, RP11-329A14.2, NAALADL2, OR9I3P, AC010975.2, RBM43, HEPACAM, GSDMA, DEFB132, AC002310.17, TSPOAP1, PCDH9, AP000351.4, CTD-2245F17.3, CYCSP48, GSG1L, CD160, SAMD5, RP1-152L7.9, TNRC6C, RNF168, RIMKLBP1, KSR2,
OR52J1P, MOBP, ANKS4B, SNAPC3, NPAS3, KLHL34, EYA1, BTBD9, ZNF570, SPACA7, TPH1, FRMPD1, RP11-484L7.1, RP4-569D19.5, DAW1, MORN3, SHOX, FBXL17, SH3GL3, PTGIR, BEND2, CCR4, GPALPP1, LANCL3, PODNL1,
PER2, GPM6B, RP11-354K4.1, ZNF280B, ARHGAP44, RP11-169K16.8, FILIP1, RP11-451G4.2, HS3ST3B1, ZC2HC1C, RP11-15G8.1, RPL22P11, KCNT1, DPP6, ZNF414, CCDC200, COL8A1, CRPPA, ZNF483, RPSAP48, MAPRE2, RP11-248E9.4, RP11-1042B17.4, PAX5, CNKSR2,
MSX1, AC127070.1, RP11-266L9.1, FBXO24, MS4A10, AC002429.5, FGD5P1, TRDMT1, RP11-38O23.4, RSRC1, ECM1P1, NEUROD1, ZSCAN22, SH3BP5, RSKR, PDLIM3, ZNF333, TRIM38, KLHDC1, VSTM2B, USP27X, SLX4, TEDDM1, FAM124A, KLLN,
RND1, ELAPOR1, RP11-459O16.7, RHD, MAML2, ENPP1, FGF8, SARDH, BTBD7P1, OLIG3, SAMD3, FGF18, FCF1P4, NOVA2, KCNMB4, ZNF660, AICDA, BTN3A2, ARIH1, RP11-1281K21.9, FOXP2, RPS6KA6, NEK10, ITPRIPL1, HNF4A,
SHANK1, DNMT3A, PCDHGB6, ARID3A, RP11-11N6.1, KLHL30, DPPA4, RP11-12A20.11, MARVELD3, RFKP1, LSP1P3, OR5AC4P, OR5AK2, RP11-748L13.7, SIGLEC20P, TRAV28, USP9YP14, NOVA1, CHI3L1, AC010886.2, DACT3, MIR9-1HG, OR10Q2P, OR14K1, TRGVA,
RASL10B, CEBPZOS, IGLC6, SPMIP5, RP11-123C21.2, OR5AN2P, RP11-410C4.2, DOK2, STAG2, PDE11A, ZNF610, SLC15A1, NEK5, CSF2RA, IFT81, NTNG2, RP11-146D12.6, RP11-327I22.3, ZNF615, PCYT1B, VRK3, ZBTB20, WBP2NL, RP11-19P22.10, SUMO4,
CAMK1, RP5-994D16.11, GFAP, AC000367.1, ASGR1, RP11-325O24.5, SNX27, BROX, ZNF286B, ZNF514, KCNMB1, CACNA1D, FBXO48, AP001342.1, GNG3, RP11-810K23.7, SLITRK4, TRAJ41, RP4-673D20.5, DCAKD, FGF7P2, NEFLP1, RPL29P32, RP11-154D6.2, AC005042.3,
AC006466.5, OR2AS1P, OR2W5, RP1-81D8.6, RP11-622A1.1, RP11-651K21.1, RP11-719K4.3, RP11-790I12.6, RPL39P, CTC-543D15.1, CRB1, C3orf70, HTR1A, AL137164.1, ANK3, OR6B1, RP11-98L5.5, PPATP2, SLCO3A1, OR3A5P, RP11-97N10.1, CTD-2210A23.1, STXBP4, CTC-432M15.3, AC006022.4,
AC007253.1, AC090625.1, AC093787.1, GRPEL2P3, HLFP1, OR11K2P, RBMY2AP, RBMY2CP, RBMY2DP, RBMY2NP, RP11-10F11.3, RP11-273P3.1, RP11-529I21.2, RPL30P16, SERF1AP1, TRMT112P5, PPARA, RGS9, RBPJ, RP11-618I10.4, BCL10, RP11-416K24.1, AC005255.5, OR10D5P, NIFKP4,
OR2T5, RP11-795J1.2, EMX2, SLC28A2, GRIA4, NEDD9, HSD17B7P2, AC245015.1, PABPC1L2B, LLNLF-187D8.1, CD3G, DLX6, OR5K3, TRAJ30, FBXW10B, XKR4, SLC60A2P1, SCN2B, PPIAL4G, CTD-3187F8.6, MTCO3P2, ZNF385D, GPR35, GPLD1, SPRING1
